# Langerhans cell sarcoma

Organism: Homo sapiens
Source: Enrichr library Rare Diseases AutoRIF Gene Lists
Set type: genes associated with a disease
Resource: https://amp.pharm.mssm.edu/geneshot/

Genes (107):
- ABL1 (ABL proto-oncogene 1, non-receptor tyrosine kinase)
- ACE (angiotensin I converting enzyme)
- ACTA2 (actin alpha 2, smooth muscle)
- ALK (ALK receptor tyrosine kinase)
- APC (APC regulator of Wnt signaling pathway)
- APCS (amyloid P component, serum)
- ASL (argininosuccinate lyase)
- BCL2 (BCL2 apoptosis regulator)
- BCL6 (BCL6 transcription repressor)
- BCOR (BCL6 corepressor)
- BCR (BCR activator of RhoGEF and GTPase)
- BID (BH3 interacting domain death agonist)
- BRAF (B-Raf proto-oncogene, serine/threonine kinase)
- CA2 (carbonic anhydrase 2)
- CCNB1 (cyclin B1)
- CCNB3 (cyclin B3)
- CCS (copper chaperone for superoxide dismutase)
- CD14 (CD14 molecule)
- CD163 (CD163 molecule)
- CD1A (CD1a molecule)
- CD1C (CD1c molecule)
- CD2 (CD2 molecule)
- CD207 (CD207 molecule)
- CD274 (CD274 molecule)
- CD33 (CD33 molecule)
- CD34 (CD34 molecule)
- CD4 (CD4 molecule)
- CD40 (CD40 molecule)
- CD44 (CD44 molecule (IN blood group))
- CD5 (CD5 molecule)
- CD68 (CD68 molecule)
- CD7 (CD7 molecule)
- CD80 (CD80 molecule)
- CD83 (CD83 molecule)
- CD86 (CD86 molecule)
- CD99 (CD99 molecule (Xg blood group))
- CDA (cytidine deaminase)
- CDKN2A (cyclin dependent kinase inhibitor 2A)
- CDKN2C (cyclin dependent kinase inhibitor 2C)
- CEBPB (CCAAT enhancer binding protein beta)
- CIC (capicua transcriptional repressor)
- CLU (clusterin)
- CSF3R (colony stimulating factor 3 receptor)
- DAO (D-amino acid oxidase)
- DCT (dopachrome tautomerase)
- DUX4 (double homeobox 4)
- ECD (ecdysoneless cell cycle regulator)
- ERG (ETS transcription factor ERG)
- EZH2 (enhancer of zeste 2 polycomb repressive complex 2 subunit)
- FGF2 (fibroblast growth factor 2)
- FOXP3 (forkhead box P3)
- G6PC2 (glucose-6-phosphatase catalytic subunit 2)
- GAL (galanin and GMAP prepropeptide)
- GAN (gigaxonin)
- HAVCR2 (hepatitis A virus cellular receptor 2)
- HP (haptoglobin)
- ID2 (inhibitor of DNA binding 2)
- IGHV4-39 (immunoglobulin heavy variable 4-39)
- IL17C (interleukin 17C)
- IL3RA (interleukin 3 receptor subunit alpha)
- ITCH (itchy E3 ubiquitin protein ligase)
- ITIH4 (inter-alpha-trypsin inhibitor heavy chain 4)
- KIAA1549 (KIAA1549)
- KMT2D (lysine methyltransferase 2D)
- KRAS (KRas proto-oncogene, GTPase)
- LCT (lactase)
- LYVE1 (lymphatic vessel endothelial hyaluronan receptor 1)
- MAP2K1 (mitogen-activated protein kinase kinase 1)
- MAP3K8 (mitogen-activated protein kinase kinase kinase 8)
- MCC (MCC regulator of Wnt signaling pathway)
- MIA (MIA SH3 domain containing)
- MIB1 (MIB E3 ubiquitin protein ligase 1)
- MKI67 (marker of proliferation Ki-67)
- MME (membrane metalloendopeptidase)
- MPO (myeloperoxidase)
- MSC (musculin)
- MUC4 (mucin 4, cell surface associated)
- MYC (MYC proto-oncogene, bHLH transcription factor)
- NODAL (nodal growth differentiation factor)
- NOTCH1 (notch receptor 1)
- NRAS (NRAS proto-oncogene, GTPase)
- NRK (Nik related kinase)
- PAX5 (paired box 5)
- PAX8 (paired box 8)
- PDPN (podoplanin)
- POMC (proopiomelanocortin)
- PTEN (phosphatase and tensin homolog)
- RAN (RAN, member RAS oncogene family)
- REN (renin)
- SALL4 (spalt like transcription factor 4)
- SCT (secretin)
- SMARCB1 (SWI/SNF related BAF chromatin remodeling complex subunit B1)
- SOX10 (SRY-box transcription factor 10)
- SOX11 (SRY-box transcription factor 11)
- SP2 (Sp2 transcription factor)
- SRC (SRC proto-oncogene, non-receptor tyrosine kinase)
- SRY (sex determining region Y)
- STAT3 (signal transducer and activator of transcription 3)
- TIMD4 (T cell immunoglobulin and mucin domain containing 4)
- TIMELESS (timeless circadian regulator)
- TNF (tumor necrosis factor)
- TP53 (tumor protein p53)
- TRPM2 (transient receptor potential cation channel subfamily M member 2)
- VIM (vimentin)
- VSIG4 (V-set and immunoglobulin domain containing 4)
- WT1 (WT1 transcription factor)
- ZBTB46 (zinc finger and BTB domain containing 46)
